Phenotype: resistance to chemicals: normal (amitrole)
Species: Saccharomyces cerevisiae S288C
Database: Saccharomyces Genome Database phenotype annotations
Parent terms: is a resistance to chemicals: normal

Genes whose perturbation gives this phenotype (1):
- EBS1 (Ebs1p): null, classical genetics PMID:16467471
